Organism: Mus musculus
Source: CellMarker 2.0
Tissue: Choroid
Condition: normal

Marker genes (1):
- Prox1 (prospero homeobox 1): experiment (PMID 32268117)

Cell type: Lymphatic endothelial cell, Choroid
Cell Ontology: CL:0002138
Papers: Single-Cell RNA Sequencing Maps Endothelial Metabolic Plasticity in Pathological Angiogenesis. Cell metabolism 2020 (PMID 32268117)
